collagen metabolic process
Caenorhabditis elegans, Gene Ontology annotations

The chemical reactions and pathways involving collagen, any of a group of fibrous proteins of very high tensile strength that form the main component of connective tissue in animals. Collagen is highly enriched in glycine (some regions are 33% glycine) and proline, occurring predominantly as 3-hydroxyproline (about 20%).

Identifier: GO:0032963
Synonyms: collagen metabolism
Parent terms: is a metabolic process
Child terms with annotated genes: collagen catabolic process (7); collagen biosynthetic process (6)
Aspect: biological process
Evidence codes: IMP mutant phenotype

Genes annotated directly (1):
- tpst-1 (Protein-tyrosine sulfotransferase A): involved in, IMP PMID:15620690

Further genes annotated to more specific terms (13):
- K03B8.6 (uncharacterized protein)
- let-268 (Procollagen-lysine,2-oxoglutarate 5-dioxygenase)
- lin-29 (C2H2-type domain-containing protein;Zinc finger transcription factor lin-29)
- pdi-2 (Protein disulfide-isomerase 2)
- phy-4 (Fe2OG dioxygenase domain-containing protein)
- tmem-131 (Transmembrane protein 131 homolog)
- trpp-8 (Trafficking protein particle complex subunit 8)
- Y50D7A.13 (30S ribosomal protein S15;Peptidase metallopeptidase domain-containing protein)
- zmp-2 (Matrix metalloproteinase-B)
- zmp-3 (Matrix metalloproteinase-C)
- zmp-4 (Hemopexin;Peptidase metallopeptidase domain-containing protein)
- zmp-5 (Peptidase metallopeptidase domain-containing protein)
- zmp-6 (Peptidase metallopeptidase domain-containing protein)
